Organism: Homo sapiens
Source: CellMarker 2.0
Tissue: Peritoneal fluid
Condition: normal

Marker genes (1):
- IL2RA (interleukin 2 receptor subunit alpha): reported as CD25; experiment (PMID 31907005)

Cell type: Regulatory T(Treg) cell, Peritoneal fluid
Cell Ontology: CL:0000815
Papers: Mass cytometry analysis reveals a distinct immune environment in peritoneal fluid in endometriosis: a characterisation study. BMC medicine 2020 (PMID 31907005)
